KIR2DL3 (Homo sapiens): relations recorded in curated interaction databases

KIR2DL3 interacts with ADGRE2 (IntAct/BioGRID) [PMID 32296183]; AGTRAP (IntAct/BioGRID) [PMID 32296183]; AIG1 (IntAct/BioGRID) [PMID 32296183]; ANKRD46 (IntAct/BioGRID) [PMID 32296183]; APOA2 (IntAct/BioGRID) [PMID 32296183]; APOD (IntAct/BioGRID) [PMID 32296183]; APP (BioGRID) [PMID 21832049]; AQP10 (IntAct/BioGRID) [PMID 32296183]; ASGR1 (IntAct/BioGRID) [PMID 32296183]; ATP6V0E1 (IntAct/BioGRID) [PMID 32296183]; BMP10 (IntAct/BioGRID) [PMID 32296183]; BRICD5 (IntAct/BioGRID) [PMID 32296183]; BTN2A2 (IntAct/BioGRID) [PMID 32296183]; C3orf52 (IntAct/BioGRID) [PMID 32296183]; CDIPT (IntAct/BioGRID) [PMID 32296183]; CISD2 (IntAct/BioGRID) [PMID 32296183]; CLDN19 (IntAct/BioGRID) [PMID 32296183]; CLN6 (IntAct/BioGRID) [PMID 32296183]; COQ9 (IntAct/BioGRID) [PMID 32296183]; CXCL16 (BioGRID) [PMID 32296183]; CXCL9 (IntAct/BioGRID) [PMID 32296183]; CYB5B (IntAct/BioGRID) [PMID 32296183]; CYBC1 (IntAct/BioGRID) [PMID 32296183]; EMD (IntAct/BioGRID) [PMID 32296183]; FAM209A (IntAct/BioGRID) [PMID 32296183].
KIR2DL3 interacts with FAM3C (IntAct/BioGRID) [PMID 32296183]; FUNDC2 (IntAct/BioGRID) [PMID 32296183]; GAST (IntAct/BioGRID) [PMID 32296183]; GJA8 (IntAct/BioGRID) [PMID 32296183]; GPR108 (IntAct/BioGRID) [PMID 32296183]; GPX8 (IntAct/BioGRID) [PMID 32296183]; HLA-A (IntAct) [PMID 19858347]; HLA-B (IntAct) [PMID 19858347]; HLA-C (IntAct/BioGRID) [PMID 8692965, 9768753, 18322206, 19858347]; HNF1A (BIND) [PMID 14988562]; IFITM3 (IntAct/BioGRID) [PMID 32296183]; INSIG2 (IntAct/BioGRID) [PMID 32296183]; ITGAM (IntAct/BioGRID) [PMID 32296183]; JAGN1 (IntAct/BioGRID) [PMID 32296183]; KTN1 (IntAct/BioGRID) [PMID 32296183]; LAT (IntAct/BioGRID) [PMID 32296183]; LEUTX (IntAct/BioGRID) [PMID 32296183]; LHFPL5 (IntAct/BioGRID) [PMID 32296183]; NINJ2 (IntAct/BioGRID) [PMID 32296183]; NRM (IntAct/BioGRID) [PMID 32296183]; NSG1 (IntAct/BioGRID) [PMID 32296183]; OLFM4 (IntAct/BioGRID) [PMID 32296183]; PLN (IntAct/BioGRID) [PMID 32296183]; PLPPR2 (IntAct/BioGRID) [PMID 32296183]; PTPN11 (IntAct) [PMID 8648092].
KIR2DL3 interacts with PTPN6 (IntAct) [PMID 8574854, 8648092, 8691154, 9148918]; RNF152 (IntAct/BioGRID) [PMID 32296183]; RTP2 (IntAct/BioGRID) [PMID 32296183]; SEC22B (IntAct/BioGRID) [PMID 32296183]; SLC38A7 (IntAct/BioGRID) [PMID 32296183]; SMIM1 (IntAct/BioGRID) [PMID 32296183]; SNORC (IntAct/BioGRID) [PMID 32296183]; THBD (IntAct/BioGRID) [PMID 32296183]; TMEM218 (IntAct/BioGRID) [PMID 32296183]; TMEM222 (IntAct/BioGRID) [PMID 32296183]; TMEM243 (IntAct/BioGRID) [PMID 32296183]; TMEM86B (IntAct/BioGRID) [PMID 32296183]; TMEM97 (IntAct/BioGRID) [PMID 32296183]; TRAF3IP3 (IntAct/BioGRID) [PMID 32296183]; UPK1B (IntAct/BioGRID) [PMID 32296183]; UPK2 (IntAct/BioGRID) [PMID 32296183]; VAMP5 (IntAct/BioGRID) [PMID 32296183]; WNK1 (IntAct) [PMID 15350218].